Organism: Gallus gallus
Source: Gene Ontology annotations
Aspect: biological process
Evidence codes: IBA biological aspect of ancestor; IEA electronic annotation

Genes annotated directly (5):
- HOXA11 (homeobox A11): involved in, IBA
- HOXD11 (homeobox D11): involved in, IBA
- HOXC11 (homeobox C11): involved in, IBA
- NOG (noggin): involved in, IEA
- OSR1 (odd-skipped related transciption factor 1): involved in, IEA

Further genes annotated to more specific terms (1):
CTNNB1

GO term: embryonic skeletal joint morphogenesis
The process in which the anatomical structures of skeletal joints are generated and organized during the embryonic phase. A skeletal joint is the connecting structure between the bones of the skeleton.
Identifier: GO:0060272
Parent terms: is a embryonic skeletal system morphogenesis; part of embryonic skeletal joint development
Child terms with annotated genes: embryonic skeletal limb joint morphogenesis (2)
